# Extra-Adrenal Pheochromocytoma

Organism: Homo sapiens
Source: Enrichr library GeDiPNet 2023
Set type: genes associated with a disease
Resource: http://gedipnet.bicnirrh.res.in/

Genes (23):
SDHC, MAOA, SDHB, SLC25A11, SDHD, MAOB, CHGA, MDH2, DBH, RET, SDHA, GDNF, TH, NF1, TMEM127, DLST, FH, SDHAF2, VHL, KIF1B, DDC, MAX, COMT
